cell fate specification
Danio rerio, FishEnrichr library Phenotype GeneRIF Predicted zscore

Set type: genes predicted for the term from their co-expression with genes already linked to it

Genes (84):
- abrab (actin binding Rho activating protein b)
- adgra2 (adhesion G protein-coupled receptor A2)
- adgrg6 (adhesion G protein-coupled receptor G6)
- and2 (actinodin2)
- apln (apelin)
- barx1 (BARX homeobox 1)
- boc (BOC cell adhesion associated, oncogene regulated)
- cavin1b (caveolae associated protein 1b)
- cbfb (core-binding factor subunit beta)
- cdon (cell adhesion associated, oncogene regulated)
- cnn2 (calponin 2)
- crb3a (crumbs cell polarity complex component 3a)
- csrp1a (cysteine and glycine rich protein 1a)
- cyp17a1 (cytochrome P450 family 17 subfamily A member 1)
- dlx1a (distal-less homeobox 1a)
- dlx2a (distal-less homeobox 2a)
- dlx3b (distal-less homeobox 3b)
- dlx5a (distal-less homeobox 5a)
- dusp6 (dual specificity phosphatase 6)
- ednraa (endothelin receptor type Aa)
- enpp2 (ectonucleotide pyrophosphatase/phosphodiesterase 2)
- ext2 (exostosin glycosyltransferase 2)
- fbln1 (fibulin 1)
- fbn3 (fibrillin 3)
- fgfr2 (fibroblast growth factor receptor 2)
- fgfrl1b (fibroblast growth factor receptor like 1b)
- foxc1b (forkhead box C1b)
- gdf6a (growth differentiation factor 6a)
- gfi1b (growth factor independent 1B transcriptional repressor)
- gli2a (GLI family zinc finger 2a)
- grem2b (gremlin 2, DAN family BMP antagonist b)
- hapln1a (hyaluronan and proteoglycan link protein 1a)
- hes1 (hes family bHLH transcription factor 1)
- hey1 (hes related family bHLH transcription factor with YRPW motif 1)
- hmcn2 (hemicentin 2)
- id3 (inhibitor of DNA binding 3)
- ilk (integrin linked kinase)
- itga2b (integrin subunit alpha 2b)
- itga8 (integrin subunit alpha 8)
- itgb1a (integrin subunit beta 1a)
- jag1b (jagged canonical Notch ligand 1b)
- kdm2aa (lysine demethylase 2A a)
- kdm6bb (lysine demethylase 6B b)
- klf2a (KLF transcription factor 2a)
- klf6a (KLF transcription factor 6a)
- kremen1 (kringle containing transmembrane protein 1)
- ldb2a (LIM domain binding 2a)
- lrp5 (low density lipoprotein receptor-related protein 5)
- macf1a (microtubule actin crosslinking factor 1a)
- meis1b (Meis homeobox 1 b)
- mmp11a (matrix metallopeptidase 11a)
- mmp14a (matrix metallopeptidase 14a (membrane-inserted))
- mmp14b (matrix metallopeptidase 14b (membrane-inserted))
- msna (moesin a)
- musk (muscle, skeletal, receptor tyrosine kinase)
- myb (MYB proto-oncogene, transcription factor)
- myh11a (myosin, heavy chain 11a, smooth muscle)
- myod1 (myogenic differentiation 1)
- notch2 (notch receptor 2)
- nr2f1b (nuclear receptor subfamily 2, group F, member 1b)
- pax3a (paired box 3a)
- pax9 (paired box 9)
- pcdh18b (protocadherin 18b)
- pdgfra (platelet-derived growth factor receptor, alpha polypeptide)
- pdgfrb (platelet-derived growth factor receptor, beta polypeptide)
- rpl3 (ribosomal protein L3)
- rpl5a (ribosomal protein L5a)
- s1pr2 (sphingosine-1-phosphate receptor 2)
- sfrp2 (secreted frizzled-related protein 2)
- six1b (SIX homeobox 1b)
- sox9a (SRY-box transcription factor 9a)
- spns2 (SPNS lysolipid transporter 2, sphingosine-1-phosphate)
- spry4 (sprouty homolog 4 (Drosophila))
- srgap2 (SLIT-ROBO Rho GTPase activating protein 2)
- tbx2b (T-box transcription factor 2b)
- tcf7 (transcription factor 7)
- tfap2c (transcription factor AP-2 gamma (activating enhancer binding protein 2 gamma))
- tgfb1a (transforming growth factor, beta 1a)
- twist1a (twist family bHLH transcription factor 1a)
- twist3 (twist3)
- vap (vascular associated protein)
- vegfc (vascular endothelial growth factor c)
- yap1 (Yes1 associated transcriptional regulator)
- zeb2a (zinc finger E-box binding homeobox 2a)
